# acetylphosphate

Organism: Homo sapiens
Source: DSigDB
Evidence: text mining of abstracts

Genes named with it (2):
- ATP8A2 (ATPase phospholipid transporting 8A2): PMID 24801996, 22903977, 20952579, 22139191, 24464460, 24659577
- WDTC1 (WD and tetratricopeptide repeats 1): PMID 24801996, 22139191, 24464460, 21810404, 22249720, 22214984
